Adenosine monophosphate deaminase 1 deficiency
Homo sapiens, Enrichr library Rare Diseases GeneRIF ARCHS4 Predictions

Set type: genes associated with a disease
Resource: https://www.ncbi.nlm.nih.gov/gene/about-generif

Genes (200):
CMPK2, FHL3, RAB35, ABCC1, PPDPFL, RNF19B, CTSZ, LAMP1, SQOR, LHFPL2, TRIP10, NPC2, RAB7B, TMEM51, PFKFB3, SZRD1, NFE2L1, LACTB, FHOD1, PIK3R5, PTGS2, EHBP1L1, RAB20, NFKB2, TLR2,
MMP14, CREG1, FOSL2, SLAMF7, STK40, CDKN1A, GM2A, PARP12, RAPGEF1, PILRA, SPSB1, FOLR2, IGF2R, WI2-1896O14.1, ANKRD23, LGMN, MYOT, OSCAR, ZC3H12A, TOM1, PPARD, CCR5, ARHGAP31, IL27, SIRPA,
HEXB, PPIF, GAA, TNFRSF1B, DHX58, IL1RN, ADORA2A, STAB1, OSGIN1, SERPINB2, TRIM25, TRAF1, B4GALT5, SDF4, C1QC, CTSD, IRAK2, IL10, OGDH, SLC43A3, SOCS3, FLII, MYH2, EHD1, TMEM127,
OASL, IER3, PYGM, TNIP1, SBNO2, IFIH1, MYBPC2, PLAUR, DUSP5, SLN, ABCD1, ISY1-RAB43, STAC3, NIPAL4, CD40, OPTN, ANXA11, MAPKAPK2, MOB3C, TNF, IFI30, SRC, ICAM1, FCGRT, CACNA1S,
TPD52L2, NFKB1, MYO9B, METRNL, PLEKHM2, CTSL, CD274, ATP2A1, SQSTM1, BCL3, GRAMD1A, CXCL3, TMOD4, MGAT1, ACSL1, SLC15A3, PIM3, MMP19, SRXN1, RIPK1, CEBPB, ABTB2, PLEKHO2, DRAM1, IFIT3,
TXLNB, PPTC7, TNFAIP2, IL1B, C1QA, MYOZ1, ELL, KCNN4, APH1A, CD68, TBC1D2, UNC93B1, CYP1B1, MYLK2, CHMP4B, SLC16A3, AMPD3, SMTNL1, TICAM1, ACOD1, CTSA, LILRB2, ZNFX1, ZDHHC5, EPOP,
TYMP, PDGFB, CCRL2, RNASE1, ZNF710, LITAF, RASL11A, PSAP, CH507-9B2.1, TMEM63B, SNX9, USP12, C10orf71, IFNGR2, EMILIN2, SLC2A6, TMBIM1, CLCF1, GRN, S100A11, NINJ1, MYBPC1, NT5C1A, MSC, LILRB4,
MAP2K3, RELB, ELF4, PTPN1, MAN2B1, GPR84, SOD2, CASQ1, OGFR, UBE2Z, TPRA1, SIGLEC1, FTL, GRINA, MMP9, FYCO1, ARHGEF11, WDR1, FTH1, DNASE1L1, MAFG, NFKBIE, CTSB, ATP13A3, HELZ2
